# mitotic recombination: decreased (methyl methanesulfonate)

Organism: Saccharomyces cerevisiae S288C
Source: Saccharomyces Genome Database phenotype annotations

Genes whose perturbation gives this phenotype (5):
- CHL1 (DNA helicase): null, homozygous diploid, decreased frequency of MMS-induced recombination between homologous chromosomes carrying heteroallel PMID:17222391
- CTF4 (chromatin-binding protein CTF4): null, homozygous diploid, decreased frequency of MMS-induced recombination between homologous chromosomes carrying heteroallel PMID:17222391
- MMS1 (Mms1p): null, classical genetics, decrease in unequal sister chromatid exchanged compared to wild-type when treated with MMS PMID:18321796
- MMS22 (Mms22p): null, classical genetics, decrease in unequal sister chromatid exchanged compared to wild-type when treated with MMS PMID:18321796
- NFI1 (SUMO ligase NFI1): null, classical genetics, reduction in DNA damage-induced recombination PMID:23122649

Parent terms: is a mitotic recombination: decreased
